# negative regulation of G protein-coupled receptor signaling pathway

Organism: Homo sapiens
Source: miEAA, miRPathDB GO Biological process mature

microRNAs (2):
hsa-miR-146a-5p hsa-miR-148a-3p
